microRNA set: KCNC3
Species: Homo sapiens
Database: miEAA, miRTarBase mature

microRNAs (32):
hsa-miR-1226-3p, hsa-miR-1343-3p, hsa-miR-136-5p, hsa-miR-192-5p, hsa-miR-215-5p, hsa-miR-3183, hsa-miR-361-3p, hsa-miR-4267, hsa-miR-4433a-5p, hsa-miR-4438, hsa-miR-4448, hsa-miR-4707-3p, hsa-miR-4723-3p, hsa-miR-4747-3p, hsa-miR-4749-3p, hsa-miR-4793-5p, hsa-miR-6069, hsa-miR-637, hsa-miR-663b, hsa-miR-6736-3p, hsa-miR-6742-3p, hsa-miR-6759-3p, hsa-miR-6769b-3p, hsa-miR-6783-3p, hsa-miR-6845-3p,
hsa-miR-6892-3p, hsa-miR-7108-3p, hsa-miR-7108-5p, hsa-miR-7110-3p, hsa-miR-7974, hsa-miR-874-5p, hsa-miR-939-3p
